Disease: renal tubular transport disease
Species: Rattus norvegicus
Database: Rat Genome Database disease ontology annotations
Description: Genetic defects in the selective or non-selective transport functions of the KIDNEY TUBULES.
Identifier: DOID:447
Synonyms: inborn renal tubular transport disorder; Kidney Tubular Transport, Inborn Error; Kidney Tubular Transport, Inborn Errors; Renal Tubular Transport Errors; renal tubular transport, inborn error; renal tubular transport, inborn errors
Parent terms: is a kidney disease; is a inherited metabolic disorder
Child terms with annotated genes: Gitelman syndrome (8); Liddle syndrome (4); Dent disease (3); renal hypomagnesemia 5 with ocular involvement (2); renal hypomagnesemia 4 (1); renal hypomagnesemia 6 (1); renal hypomagnesemia 2 (2); renal hypomagnesemia 7, with or without dilated cardiomyopathy (1); hypophosphatemic nephrolithiasis/osteoporosis 2 (1); Donnai-Barrow syndrome (1); X-linked nephrolithiasis type I (1); nephrogenic syndrome of inappropriate antidiuresis (1); iminoglycinuria (3); oculocerebrorenal syndrome (3); Fanconi syndrome (13); renal tubular acidosis (19); Bartter disease (9); pseudohypoaldosteronism (12); Renal Aminoacidurias (15); HYPOMAGNESEMIA, SEIZURES, AND INTELLECTUAL DISABILITY (2); Renal Hypouricemia (2); Familial Renal Hypouricemia due to Tubular Hypersecretion (1); Familial Hypophosphatemia (13); renal glycosuria (5)
Evidence codes: IDA direct assay; ISO sequence orthology

Genes annotated directly (3):
- Auh (AU RNA binding methylglutaconyl-CoA hydratase): susceptibility, ISO PMID:12434311
- Clcn5 (Cl-/H+ antiporter 5): IDA PMID:12475763
- Cldn16 (claudin 16): susceptibility, ISO PMID:10390358

Further genes annotated to more specific terms (95):
- Lrp2 (LDL receptor related protein 2)
- Ctns (cystinosin, lysosomal cystine transporter)
- Pth (parathyroid hormone)
- Ren (renin)
- Tmem107 (transmembrane protein 107)
- Rrm2b (ribonucleotide reductase regulatory TP53 inducible subunit M2B)
- Slc44a4 (solute carrier family 44, member 4)
- Slc7a9 (solute carrier family 7 member 9)
- Slc34a1 (solute carrier family 34 member 1)
- Hnrnpf (heterogeneous nuclear ribonucleoprotein F)
- Slc3a1 (solute carrier family 3 member 1)
- Bcs1l (BCS1 ubiquinol-cytochrome c reductase complex chaperone)
- Cenpf (centromere protein F)
- Prepl (prolyl endopeptidase-like)
- Gnas (GNAS complex locus)
- Camkmt (calmodulin-lysine N-methyltransferase)
- Ppm1b (protein phosphatase, Mg2+/Mn2+ dependent, 1B)
- Slitrk2 (SLIT and NTRK-like family, member 2)
- Slc5a1 (solute carrier family 5 member 1)
- Slc12a1 (solute carrier family 12 member 1)
- Gatm (glycine amidinotransferase)
- Snord118 (small nucleolar RNA, C/D box 118)
- Stx16 (syntaxin 16)
- Enpp1 (ectonucleotide pyrophosphatase/phosphodiesterase 1)
- Slc16a12 (solute carrier family 16, member 12)
- Atp1a1 (ATPase Na+/K+ transporting subunit alpha 1)
- Fam20c (FAM20C, golgi associated secretory pathway kinase)
- Clcnka (chloride voltage-gated channel Ka)
- Mefv (MEFV innate immunity regulator, pyrin)
- Kcnj10 (potassium inwardly-rectifying channel, subfamily J, member 10)
- Ndufaf6 (NADH:ubiquinone oxidoreductase complex assembly factor 6)
- Cldn19 (claudin 19)
- Nherf1 (NHERF family PDZ scaffold protein 1)
- Foxi1 (forkhead box I1)
- Slc1a1 (solute carrier family 1 member 1)
- Kmt2b (lysine methyltransferase 2B)
- Wnk4 (WNK lysine deficient protein kinase 4)
- Slc6a19 (solute carrier family 6 member 19)
- Trrap (transformation/transcription domain-associated protein)
- Scnn1b (sodium channel epithelial 1 subunit beta)
- Mypn (myopalladin)
- Phex (phosphate regulating endopeptidase X-linked)
- Gpx3 (glutathione peroxidase 3)
- Slc34a3 (solute carrier family 34 member 3)
- Slc6a20a (solute carrier family 6 member 20a)
- Cyp11b2 (cytochrome P450, family 11, subfamily b, polypeptide 2)
- Slc4a2 (solute carrier family 4 member 2)
- Rragd (Ras-related GTP binding D)
- Cul3 (cullin 3)
- Wdr72 (WD repeat domain 72)
- Slc22a12 (solute carrier family 22 member 12)
- Cnnm2 (cyclin and CBS domain divalent metal cation transport mediator 2)
- Kcnj1 (potassium inwardly-rectifying channel, subfamily J, member 1)
- Avpr2 (arginine vasopressin receptor 2)
- Maged2 (MAGE family member D2)
- Klhl3 (kelch-like family member 3)
- Ca2 (carbonic anhydrase 2)
- Slc5a2 (solute carrier family 5 member 2)
- Bsnd (barttin CLCNK type accessory subunit beta)
- Gnb2 (G protein subunit beta 2)
- Bglap (bone gamma-carboxyglutamate protein)
- Slc4a1 (solute carrier family 4 member 1 (Diego blood group))
- Slc12a3 (solute carrier family 12 member 3)
- Whamm (WASP homolog associated with actin, golgi membranes and microtubules)
- Atp6v0a4 (ATPase H+ transporting V0 subunit a4)
- Egf (epidermal growth factor)
- Ehhadh (enoyl-CoA hydratase and 3-hydroxyacyl CoA dehydrogenase)
- Fgf23 (fibroblast growth factor 23)
- Hnf4a (hepatocyte nuclear factor 4, alpha)
- Slc36a2 (solute carrier family 36 member 2)
- Ctsb (cathepsin B)
- Stk39 (serine threonine kinase 39)
- Scnn1g (sodium channel epithelial 1 subunit gamma)
- Slc2a2 (solute carrier family 2 member 2)
- Ldha (lactate dehydrogenase A)
- Scnn1a (sodium channel epithelial 1 subunit alpha)
- Clcnkb (chloride voltage-gated channel Kb)
- Atp6v1c2 (ATPase H+ transporting V1 subunit C2)
- Slc4a4 (solute carrier family 4 member 4)
- Dmp1 (dentin matrix acidic phosphoprotein 1)
- Atp6v1b1 (ATPase H+ transporting V1 subunit B1)
- Slc2a9 (solute carrier family 2 member 9)
- Ocrl (OCRL, inositol polyphosphate-5-phosphatase)
- Fbn1 (fibrillin 1)
- Casr (calcium-sensing receptor)
- Inpp5b (inositol polyphosphate-5-phosphatase B)
- Nr3c2 (nuclear receptor subfamily 3, group C, member 2)
- Atp7a (ATPase copper transporting alpha)
- Vdr (vitamin D receptor)
- Wnk1 (WNK lysine deficient protein kinase 1)
- Cltrn (collectrin, amino acid transport regulator)
- Fxyd2 (FXYD domain-containing ion transport regulator 2)
- Ltbr (lymphotoxin beta receptor)
- Hnrnph2 (heterogeneous nuclear ribonucleoprotein H2)
- Pc (pyruvate carboxylase)
